Transcription factor: SREBF2 (sterol regulatory element binding transcription factor 2)
Species: Homo sapiens
Database: ChEA3 tissue library, lung
Content: genes co-expressed with the factor in samples of this tissue

Co-expressed genes (300):
PRRC2B FASN PPP1R26 TMEM94 BAG6 PACSIN2 GANAB SBF1 RAI1 CNOT12 SEC16A DGCR2 GPR107 HNRNPUL2-BSCL2 PHF2 SH3GLB2 FOXK2 CDC42BPG NELFB DAB2IP LRP5 LTBP3 NIBAN2 SCRIB SREBF1
VAV2 NHSL3 REPIN1 DLG3 ANAPC2 CIC PLCB3 MTA1 UBQLN4 EVPL DVL1 ADGRL1 ZNF768 AGRN USP19 SLC25A23 ATXN2L CCAR2 LSM14B APP CPSF1 PATZ1 FBRSL1 NCOR2 FOXP4
PRR12 APH1A HNRNPUL2 PTPRF KHNYN MKNK2 RABL6 UPF1 PRRC2A EPS8L2 RNF44 PCNX3 ZBTB22 CSNK1D HIRA STRN4 TRAF7 SF1 CPSF7 RCC2 TMEM129 ZNF512B CIZ1 LAMA5 BAHCC1
SACK1H ESRRA ZNF865 LRRC8A ZBTB7B ARHGAP35 SLC29A2 CEP170B PTPRU CHD4 PLXNB2 ILRUN CLSTN1 RAC3 MOGS DVL3 NFE2L1 PKN1 ZCCHC14 CAMSAP3 SCAF1 TMEM184B CNOT3 FBXL19 PPL
DHCR24 RBBP8NL TMEM63B ATXN7L3 ADAM15 NUMA1 GIT1 KDM5C CTNND1 SCAP ABCA2 WDTC1 DOT1L SPINDOC MAGEF1 FAM168B FBRS MLLT1 SPTBN2 MST1R CDC42BPB CTBP1 WDR6 ATN1 PLXNA1
ZBTB12 EHBP1L1 RAB11FIP3 ANKS6 BCL9 PTPA CELSR1 BRPF3 PEX5 MARK2 GIPC1 MBTPS1 MAST2 GNB2 PLEKHA7 ZNF664 SPINT1 QARS EEF1G INF2 RGP1 BCL9L MTSS2 JUP LMTK3
ZER1 INPPL1 ARF3 TRAF4 DHCR7 DAG1 ZC3H7B DLST BTBD2 ACIN1 EFNB3 AKT1 ARVCF RBM15B SLC38A10 ARHGEF19 EXOC7 GSE1 KHDRBS1 RBM10 LSS RXRA XPO7 CNNM4 CMTM4
SNRNP200 MEN1 ATF4 MLLT6 SMARCD2 HNRNPL MAGEA3 EPN2 ZMIZ2 HTT APLP2 TNRC18 TMEM54 RXRB CKB MYH14 ZBTB42 CDC42EP1 HNRNPA0 TTC9 GMEB2 CHD3 AGAP1 CELSR2 MAZ
SMG7 CACNA1H PCDH1 AXIN1 PYCR1 TSC2 EIF4G1 ARHGEF16 ITPR3 PICK1 LEMD2 PBX2 ZNF598 KIFC2 CTNNA1 JAG2 MAGEA2 AHCYL1 CRAMP1 CENPB UBE2Q1 GLIS2 SCNN1A ZNF316 HNRNPA3
TOM1L2 MTA2 LARP1 TPCN1 OSBP CYB561 MEGF8 RHPN1 GNB1 BCL2L2 ZNF592 SLC2A4RG RHBDL1 EEF1A1 TLE5 HDAC7 CANT1 CHMP4B PITPNM3 SLC7A1 DYNLL2 TOR4A MED25 WIZ MAML1
INTS1 FGFRL1 LOC102724560 EML3 ITGA3 EPS8L1 AIF1L ILF3 ZMYM3 ATP1A1 PKP3 CAPN1 SRF CCDC120 TEF ZNF358 PRSS22 NECTIN2 FAM168A GNA11 MAGEA6 AC126544.4 MPRIP PI4KA PCED1A
RPL23AP42 TBC1D9B TRAK1 TCF20 TENT4A ST14 DMPK RAB25 MEX3D RNF40 SYMPK VPS37C BCR CDC50B DAGLA SSH3 ESRP1 AGAP3 PIEZO1 BCAM FAAP100 MACROD1 SETD1B P4HB TAOK2
